microRNA set: Lysosome
Species: Homo sapiens
Database: miEAA, miRPathDB KEGG mature

microRNAs (2):
- hsa-miR-941
- hsa-miR-3945
